GO Biological Process Annotations 2025
Organism: Homo sapiens
Source: Harmonizome
curated annotations of genes with biological processes

LRRC8D, SLC36A1, SLC6A13, SLC6A6 (taurine transmembrane transport)
DHX36, ZFP36, ZFP36L1 (regulation of intracellular mRNA localization)
CFL2, DSTN, VPS72 (actin filament fragmentation)
SLC36A1, SLC36A2, SLC36A3, SLC6A20, SLC7A8 (proline transmembrane transport; The directed movement of proline, pyrrolidine-2-carboxylic acid, across a membrane by means of some agent such as a transporter or pore. (Gene Ontology, GO_0035524))
EGR2 (rhombomere 3 structural organization)
BAG6, VCP (endoplasmic reticulum stress-induced pre-emptive quality control)
UCK1, UCK2 (pyrimidine ribonucleotide salvage; The pathway by which pyrimidine bases or pyrimidine ribonucleosides from pyrimidine nucleotide breakdown are converted back to pyrimidine ribonucleotides. The salvage pathway is important where there is no de novo pyrimidine nucleotide biosynthesis. (Gene Ontology, GO_0010138))
ACOD1, AK9, CMPK1 (UDP biosynthetic process; The chemical reactions and pathways resulting in the formation of UDP, uridine (5'-)diphosphate. (Gene Ontology, GO_0006225))
DNAJB2, PDCD5, PDCL3 (regulation of chaperone-mediated protein folding; Any process that modulates the frequency, rate or extent of chaperone-mediated protein folding. (Gene Ontology, GO_1903644))
ABL1, PPP2CA, PPP2CB (positive regulation of microtubule binding)
DYRK1A, KDM1A, L3MBTL3, SAMD1 (negative regulation of chromatin organization)
FGFR3, GH1, MBTPS2, PAX2 (animal organ maturation)
TERF1, TERF2 (negative regulation of telomeric D-loop disassembly)
HELB, POLA1, POLA2, PRIM1, PRIM2 (DNA replication, synthesis of primer)
SLC2A10, SLC2A2, SLC2A3, SLC45A1, SLC5A1 (galactose transmembrane transport)
PEX19 (negative regulation of lipid binding; Any process that stops, prevents or reduces the frequency, rate or extent of lipid binding. (Gene Ontology, GO_1900131))
SLC1A1, SLC1A2, SLC1A3 (D-aspartate transmembrane transport)
EIF4G1 (positive regulation of mRNA cap binding)
AQP6, SLC5A8 (nitrate transmembrane transport)
ENDOG, LRIG3, METTL4, SSBP1 (regulation of mitochondrial DNA replication; Any process that modulates the rate, frequency or extent of the process in which new strands of DNA are synthesized in the mitochondrion. (Gene Ontology, GO_0090296))
CNTF, CNTFR, IL6R, IL6ST, LIFR (ciliary neurotrophic factor-mediated signaling pathway; A series of molecular signals initiated by the binding of a ciliary neurotrophic factor (CNTF) to a receptor on the surface of a cell, and ending with regulation of a downstream cellular process, e.g. transcription. (Gene Ontology, GO_0070120))
SLC25A51, SLC25A52 (mitochondrial NAD transmembrane transport)
DICER1, NCMAP (peripheral nervous system myelin formation; The process in which the wraps of cell membrane that constitute myelin are laid down around an axon by an oligodendrocyte in the peripheral nervous system. (Gene Ontology, GO_0032290))
IFIT1, TP53 (negative regulation of helicase activity; Any process that stops or reduces the activity of a helicase. (Gene Ontology, GO_0051097))
SLC13A2, SLC13A3, SLC16A1, SLC25A10 (succinate transmembrane transport; A process in which a succinate ion is transported from one side of a membrane to the other by means of some agent such as a transporter or pore. (Gene Ontology, GO_0071422))
NLRP6 (NLRP6 inflammasome complex assembly)
SLC25A16, SLC25A42 (coenzyme A transmembrane transport; The process in which coenzyme A is transported from one side of a membrane to the other by means of some agent such as a transporter or pore. Coenzyme A, 3'-phosphoadenosine-(5')diphospho(4')pantatheine, is an acyl carrier in many acylation and acyl-transfer reactions in which the intermediate is a thiol ester. (Gene Ontology, GO_0035349))
APOD, TNNC1 (peripheral nervous system axon regeneration; The regrowth of axons outside the central nervous system (outside the brain and spinal cord) following an axonal injury. (Gene Ontology, GO_0014012))
RPS12, RPS23 (maintenance of translational fidelity; Suppression of the occurrence of translational errors, such as codon-anticodon mis-paring, during the process of translation of a protein using an mRNA template. (Gene Ontology, GO_1990145))
EXOSC10, NUDT16, NUDT16L1, ZCCHC7 (sno(s)RNA catabolic process)
